Organism: Canis lupus familiaris
Source: Gene Ontology annotations
Aspect: cellular component
Evidence codes: IBA biological aspect of ancestor; IEA electronic annotation

Genes annotated directly (2):
- ISY1 (ISY1 spliceosome associated protein): part of, IBA
- SDE2 (SDE2 telomere maintenance homolog): part of, IBA

Genes annotated directly: part of, IEA (10):
- AQR (aquarius intron-binding spliceosomal factor)
- BCAS2 (BCAS2 pre-mRNA processing factor)
- CDC5L (cell division cycle 5 like)
- DHX15 (DEAH-box helicase 15)
- EFTUD2 (elongation factor Tu GTP binding domain containing 2)
- PLRG1 (pleiotropic regulator 1)
- PRPF8 (pre-mRNA processing factor 8)
- RBM22 (RNA binding motif protein 22)
- SNRNP40 (small nuclear ribonucleoprotein U5 subunit 40)
- SNRPB (small nuclear ribonucleoprotein polypeptides B and B1)

Genes annotated directly: part of, IBA; IEA (8):
LOC478184 CCDC12 CRNKL1 YJU2B CWF19L1 A0A8I3NP67 XAB2 CWF19L2

Further genes annotated to more specific terms (2):
TFIP11 GCFC2

GO term: post-mRNA release spliceosomal complex
A spliceosomal complex that is formed following the release of the spliced product from the post-spliceosomal complex and contains the excised intron and three snRNPs, either U2 or U12, U5, and either U6 or U6atac.
Identifier: GO:0071014
Parent terms: is a spliceosomal complex
Child terms with annotated genes: U2-type post-mRNA release spliceosomal complex (3)
